Organism: Rattus norvegicus
Source: Gene Ontology annotations
Aspect: molecular function
Evidence codes: IDA direct assay; ISO sequence orthology

Genes annotated directly (3):
- Nos2 (nitric oxide synthase 2): enables, ISO
- Nos3 (nitric oxide synthase 3): enables, ISO
- Th (tyrosine hydroxylase): enables, IDA PMID:19489646; IDA PMID:20025246

GO term: tetrahydrobiopterin binding
Binding to a tetrahydrobiopterin, 5,6,7,8-tetrahydrobiopterin or a derivative thereof; tetrahydrobiopterins are enzyme cofactors that carry electrons in redox reactions.
Identifier: GO:0034617
Synonyms: BH4 binding; H4biopterin binding; sapropterin binding
Parent terms: is a binding
